# Thyroid gland - Macrophages (cell type enriched in tissue)

Organism: Homo sapiens
Source: Human Protein Atlas

Genes (112):
- ITGB2 (integrin subunit beta 2)
- STAB1 (stabilin 1)
- SERPINF1 (serpin family F member 1)
- VSIG4 (V-set and immunoglobulin domain containing 4)
- C3AR1 (complement C3a receptor 1)
- RNASE2 (ribonuclease A family member 2)
- CR1 (complement C3b/C4b receptor 1 (Knops blood group))
- CLEC4G (C-type lectin domain family 4 member G)
- MRC1 (mannose receptor C-type 1)
- GNA15 (G protein subunit alpha 15)
- CEACAM4 (CEA cell adhesion molecule 4)
- MPEG1 (macrophage expressed 1)
- FCGR3A (Fc gamma receptor IIIa)
- RAP2B (RAP2B, member of RAS oncogene family)
- LYZ (lysozyme)
- LY86 (lymphocyte antigen 86)
- FFAR4 (free fatty acid receptor 4)
- FCER1G (Fc epsilon receptor Ig)
- C1QA (complement C1q A chain)
- TIPE2 (TNF alpha induced protein 8 like 2)
- IL10 (interleukin 10)
- SERPINA3 (serpin family A member 3)
- CRYBB1 (crystallin beta B1)
- PLA2G2A (phospholipase A2 group IIA)
- FCGR1A (Fc gamma receptor Ia)
- RNASE1 (ribonuclease A family member 1, pancreatic)
- SIGLEC1 (sialic acid binding Ig like lectin 1)
- EBI3 (Epstein-Barr virus induced 3)
- DOK3 (docking protein 3)
- SIGLEC7 (sialic acid binding Ig like lectin 7)
- IL2RA (interleukin 2 receptor subunit alpha)
- SIRPB2 (signal regulatory protein beta 2)
- IGSF21 (immunoglobin superfamily member 21)
- FCGR2A (Fc gamma receptor IIa)
- PTAFR (platelet activating factor receptor)
- TLR1 (toll like receptor 1)
- MYD88 (MYD88 innate immune signal transduction adaptor)
- CD86 (CD86 molecule)
- AIF1 (allograft inflammatory factor 1)
- GPR82 (G protein-coupled receptor 82)
- PEAK3 (PEAK family member 3)
- BCAT1 (branched chain amino acid transaminase 1)
- MARCO (macrophage receptor with collagenous structure)
- LILRB5 (leukocyte immunoglobulin like receptor B5)
- SLC37A2 (solute carrier family 37 member 2)
- C1R (complement C1r)
- SIGLEC9 (sialic acid binding Ig like lectin 9)
- TBXAS1 (thromboxane A synthase 1)
- LAIR1 (leukocyte associated immunoglobulin like receptor 1)
- FPR3 (formyl peptide receptor 3)
- C3 (complement C3)
- ALOX5AP (arachidonate 5-lipoxygenase activating protein)
- TMEM121B (transmembrane protein 121B)
- ITGAM (integrin subunit alpha M)
- LILRA2 (leukocyte immunoglobulin like receptor A2)
- HMOX1 (heme oxygenase 1)
- GSDMA (gasdermin A)
- LILRB4 (leukocyte immunoglobulin like receptor B4)
- F13A1 (coagulation factor XIII A chain)
- CD163 (CD163 molecule)
- CD14 (CD14 molecule)
- TLR8 (toll like receptor 8)
- TMEM236 (transmembrane protein 236)
- LAPTM5 (lysosomal protein transmembrane 5)
- NLRC4 (NLR family CARD domain containing 4)
- C1orf162 (chromosome 1 open reading frame 162)
- CSTA (cystatin A)
- C1QC (complement C1q C chain)
- FOLR2 (folate receptor beta)
- PRSS36 (serine protease 36)
- CYBB (cytochrome b-245 beta chain)
- ADORA3 (adenosine A3 receptor)
- TLR7 (toll like receptor 7)
- P2RY13 (purinergic receptor P2Y13)
- GLRX (glutaredoxin)
- ALOX5 (arachidonate 5-lipoxygenase)
- ARL11 (ARF like GTPase 11)
- SLCO2B1 (solute carrier organic anion transporter family member 2B1)
- C1QB (complement C1q B chain)
- CSF1R (colony stimulating factor 1 receptor)
- DIO3 (iodothyronine deiodinase 3)
- CCR1 (C-C motif chemokine receptor 1)
- ZNF469 (zinc finger protein 469)
- SLC1A3 (solute carrier family 1 member 3)
- TMEM150B (transmembrane protein 150B)
- VENTX (VENT homeobox)
- RAB39A (RAB39A, member RAS oncogene family)
- SAMHD1 (SAM and HD domain containing deoxynucleoside triphosphate triphosphohydrolase 1)
- MS4A7 (membrane spanning 4-domains A7)
- MSR1 (macrophage scavenger receptor 1)
- CD68 (CD68 molecule)
- CSTF2T (cleavage stimulation factor subunit 2 tau variant)
- MS4A6A (membrane spanning 4-domains A6A)
- PIK3AP1 (phosphoinositide-3-kinase adaptor protein 1)
- SIGLEC10 (sialic acid binding Ig like lectin 10)
- TMIGD3 (transmembrane and immunoglobulin domain containing 3)
- SIGLEC14 (sialic acid binding Ig like lectin 14)
- TYROBP (transmembrane immune signaling adaptor TYROBP)
- HCK (HCK proto-oncogene, Src family tyrosine kinase)
- LBP (lipopolysaccharide binding protein)
- SPI1 (Spi-1 proto-oncogene)
- SLC7A7 (solute carrier family 7 member 7)
- FERMT3 (FERM domain containing kindlin 3)
- RASGRP4 (RAS guanyl releasing protein 4)
- PLTP (phospholipid transfer protein)
- FCGR2B (Fc gamma receptor IIb)
- MS4A4A (membrane spanning 4-domains A4A)
- CD209 (CD209 molecule)
- LRRC25 (leucine rich repeat containing 25)
- RNASE6 (ribonuclease A family member 6)
- CD33 (CD33 molecule)
- GPR34 (G protein-coupled receptor 34)
